Organism: Mus musculus
Source: TFLink, small- and large-scale evidence (part 3 of 4)

Targets, continued:
Mrps28 Mrps30 Mrps31 Mrps33 Mrps34 Mrps35 Mrps5 Mrps7 Mrps9 Mrrf Mrs2 Mrtfa Mrtfb Mrto4 Ms4a1 Ms4a10 Ms4a12 Ms4a14 Ms4a15 Ms4a19 Ms4a20 Ms4a4a Ms4a4b Ms4a4c Ms4a4d
Ms4a6b Ms4a6c Ms4a6d Ms4a7 Ms4a8a Msantd1 Msantd2 Msantd3 Msantd4 Msc Msh2 Msh3 Msh4 Msh5 Msh6 Msi1 Msi2 Msl1 Msl2 Msl3 Msl3l2 Msmb Msmo1 Msn Msr1
Msrb1 Msrb2 Msrb3 Mss51 Mst1 Mst1r Msto1 Msx3 Mt-Cyb Mt1 Mt2 Mta2 Mta3 Mtap Mtarc1 Mtarc2 Mtbp Mtch1 Mtch2 Mtcl1 Mtco1 Mtco2 Mtcp1 Mtdh Mterf1b
Mterf2 Mterf3 Mterf4 Mtf1 Mtf2 Mtfmt Mtfp1 Mtfr1 Mtfr1l Mtfr2 Mtg1 Mtg2 Mthfd1 Mthfd1l Mthfd2 Mthfd2l Mthfr Mthfs Mthfsd Mtif2 Mtif3 Mtln Mtm1 Mtmr1 Mtmr10
Mtmr11 Mtmr12 Mtmr14 Mtmr2 Mtmr3 Mtmr4 Mtmr6 Mtmr7 Mtmr9 Mtnap1 Mtnd1 Mtnd2 Mtnd3 Mtnd4 Mtnd4l Mtnd5 Mtnd6 Mto1 Mtor Mtpap Mtpn Mtr Mtres1 Mtrex Mtrf1
Mtrf1l Mtrr Mtss1 Mtss2 Mttp Mturn Mtus1 Mtx1 Mtx2 Mtx3 Muc1 Muc15 Muc17 Muc2 Mucl2 Mul1 Mus81 Mustn1 Mutyh Mvb12a Mvb12b Mvd Mvk Mvp Mx1
Mx2 Mxd1 Mxd3 Mxd4 Mxi1 Myadm Myadml2 Myb Mybbp1a Mybl2 Mybpc1 Mybph Mybphl Myc Mycbp Mycbp2 Mycbpap Mycl Mycn Myct1 Myd88 Mydgf Myef2 Myg1 Myh10
Myh13 Myh4 Myh9 Myl12a Myl12b Myl2 Myl3 Myl4 Myl6 Myl6b Myl9 Mylip Mylk Mylk3 Mylk4 Mylpf Mymk Mymx Mynn Myo10 Myo15a Myo15b Myo18a Myo19 Myo1b
Myo1c Myo1d Myo1e Myo1f Myo1g Myo1h Myo3b Myo5a Myo5b Myo6 Myo7a Myo9a Myo9b Myof Myog Myom3 Myorg Mypop Myrf Myrfl Myrip Mysm1 Myt1 Myt1l Myzap
Mzf1 Mzt1 Mzt2 N4bp1 N4bp2 N4bp2l1 N4bp2l2 N4bp3 Naa10 Naa11 Naa12 Naa15 Naa16 Naa20 Naa25 Naa30 Naa35 Naa38 Naa40 Naa50 Naa60 Naa80 Naaa Naalad2 Nab1
Nab2 Nabp1 Nabp2 Nacc1 Nadk Nadk2 Nadsyn1 Nae1 Naf1 Naga Nagk Naglu Nagpa Naif1 Naip2 Naip5 Nampt Nanos1 Nanp Nans Nap1l1 Nap1l2 Nap1l3 Nap1l4 Napa
Napb Napepld Napg Naprt Napsa Narf Nars1 Nars2 Nasp Nat10 Nat2 Nat8f1 Nat8f4 Nat9 Natd1 Nav1 Nav2 Nav3 Naxd Naxe Nbas Nbdy Nbea Nbeal1 Nbeal2
Nbl1 Nbn Nbr1 Ncald Ncapd2 Ncapg Ncapg2 Ncaph Ncaph2 Ncbp1 Ncbp2 Ncbp2as2 Ncbp3 Nccrp1 Ncdn Nceh1 Ncf1 Ncf2 Ncf4 Nck1 Nck2 Nckap1 Nckap1l Nckap5 Nckap5l
Nckipsd Ncln Ncmap Ncoa1 Ncoa2 Ncoa3 Ncoa4 Ncoa5 Ncoa6 Ncoa7 Ncor2 Ncstn Ndc1 Ndc80 Nde1 Ndel1 Ndfip1 Ndfip2 Ndnf Ndor1 Ndrg1 Ndrg3 Ndrg4 Ndst1 Ndufa1
Ndufa10 Ndufa11 Ndufa12 Ndufa13 Ndufa2 Ndufa3 Ndufa5 Ndufa6 Ndufa7 Ndufa8 Ndufa9 Ndufab1 Ndufaf1 Ndufaf2 Ndufaf3 Ndufaf4 Ndufaf5 Ndufaf6 Ndufaf7 Ndufaf8 Ndufb10 Ndufb11 Ndufb2 Ndufb3 Ndufb4
Ndufb5 Ndufb6 Ndufb7 Ndufb8 Ndufb9 Ndufc1 Ndufc2 Ndufs1 Ndufs2 Ndufs3 Ndufs4 Ndufs5 Ndufs6 Ndufs7 Ndufs8 Ndufv1 Ndufv2 Ndufv3 Neb Nebl Necab1 Necap1 Necap2 Nectin2 Nectin3
Nectin4 Nedd1 Nedd4 Nedd4l Nedd8 Nedd9 Neil1 Neil2 Neil3 Nek1 Nek10 Nek11 Nek2 Nek3 Nek4 Nek6 Nek7 Nek8 Nek9 Nelfa Nelfb Nelfcd Nemf Nemp1 Nemp2
Nepn Nes Net1 Neto1 Neu1 Neu2 Neu3 Neurl1a Neurl2 Neurl3 Neurl4 Neurog1 Neurog3 Nexn Nf1 Nf2 Nfam1 Nfat5 Nfatc2 Nfatc2ip Nfatc3 Nfatc4 Nfe2l1 Nfe2l2 Nfe2l3
Nfia Nfic Nfil3 Nfix Nfkb1 Nfkb2 Nfkbia Nfkbib Nfkbid Nfkbie Nfkbil1 Nfkbiz Nfrkb Nfs1 Nfu1 Nfx1 Nfxl1 Nfya Nfyb Nfyc Ngb Ngdn Ngly1 Ngrn Nhej1
Nherf1 Nherf4 Nhlh2 Nhlrc1 Nhlrc2 Nhlrc3 Nhp2 Nhsl1 Nhsl2 Niban1 Niban2 Niban3 Nicn1 Nicol1 Nid2 Nif3l1 Nifk Nim1k Nin Ninj1 Ninj2 Ninl Nip7 Nipa2 Nipal1
Nipal3 Nipbl Nipsnap1 Nipsnap2 Nipsnap3a Nipsnap3b Nisch Nit1 Nit2 Nkap Nkapd1 Nkapl Nkd1 Nkd2 Nkg7 Nkiras1 Nkiras2 Nkrf Nktr Nkx2-9 Nkx3-2 Nkx6-3 Nle1 Nlgn1 Nlgn2
Nlgn3 Nlk Nln Nlrc3 Nlrc4 Nlrc5 Nlrp10 Nlrp14 Nlrp1a Nlrp1b Nlrp3 Nlrp9a Nlrp9b Nlrp9c Nlrx1 Nmbr Nmd3 Nme1 Nme2 Nme3 Nme4 Nme5 Nme6 Nme7 Nme8
Nmi Nmnat1 Nmnat2 Nmnat3 Nmral1 Nmrk1 Nmt1 Nmt2 Nmur1 Nnat Nnt Noa1 Noazfp Nob1 Noc2l Noc3l Noc4l Noct Nod1 Nod2 Nol10 Nol11 Nol12 Nol4 Nol4l
Nol6 Nol7 Nol8 Nol9 Nolc1 Nom1 Nomo1 Nono Nop10 Nop14 Nop16 Nop2 Nop53 Nop56 Nop58 Nop9 Nopchap1 Nos1ap Nos2 Nosip Nostrin Notch1 Nox1 Noxo1 Noxred1
Npas1 Npas2 Npat Npbwr1 Npc1 Npc2 Npcd Npdc1 Npepl1 Npepps Npff Npffr1 Nphp1 Nphp3 Nphp4 Npl Nploc4 Npm1 Npm3 Npnt Nppc Npr1 Npr2 Nprl2 Nprl3
Nptn Npvf Npy6r Nqo1 Nqo2 Nr0b2 Nr1d1 Nr1d2 Nr1h2 Nr1h3 Nr1h5 Nr2c1 Nr2c2 Nr2c2ap Nr2e1 Nr2f1 Nr3c2 Nr4a1 Nr4a2 Nr4a3 Nr5a2 Nr6a1 Nrap Nras Nrbf2
Nrbp1 Nrdc Nrde2 Nrep Nrf1 Nrg1 Nrg4 Nrip1 Nrip3 Nrm Nrn1 Nrp1 Nrp2 Nrros Nrsn1 Nrsn2 Nrxn1 Nrxn2 Nrxn3 Nsa2 Nscme3l Nsd1 Nsd2 Nsd3 Nsdhl
Nsf Nsfl1c Nsg2 Nsl1 Nsmaf Nsmce1 Nsmce2 Nsmce3 Nsmce4a Nsrp1 Nsun2 Nsun3 Nsun4 Nsun5 Nsun6 Nsun7 Nt5c Nt5c1a Nt5c2 Nt5c3 Nt5c3b Nt5dc3 Nt5e Nt5m Ntan1
Ntaq1 Nthl1 Ntm Ntmt1 Ntn3 Ntn5 Ntng1 Ntpcr Nts Ntsr2 Nuak1 Nuak2 Nub1 Nubp1 Nubp2 Nubpl Nucb1 Nucb2 Nucks1 Nucleolin Nudc Nudcd1 Nudcd2 Nudcd3 Nudt1
Nudt12 Nudt13 Nudt14 Nudt15 Nudt16 Nudt16l1 Nudt17 Nudt18 Nudt19 Nudt2 Nudt21 Nudt22 Nudt3 Nudt5 Nudt6 Nudt7 Nudt8 Nudt9 Nuf2 Nufip1 Nufip2 Nuggc Numb Numbl Nup107
Nup133 Nup153 Nup155 Nup160 Nup188 Nup205 Nup210 Nup214 Nup35 Nup37 Nup42 Nup43 Nup50 Nup50l Nup54 Nup58 Nup85 Nup88 Nup93 Nupr1 Nupr2 Nus1 Nusap1 Nutf2 Nutm1
Nvl Nwd1 Nxf1 Nxf2 Nxn Nxnl1 Nxnl2 Nxpe2 Nxpe3 Nxpe5 Nxph2 Nxt1 Nxt2 Nyap1 Nyap2 Oacyl Oaf Oard1 Oas1a Oas1b Oas1c Oas1g Oas2 Oas3 Oasl1
Oasl2 Oat Oaz1 Oaz2 Oaz3 Obi1 Obsl1 Oc90 Oca2 Ocel1 Ociad1 Ocln Ocm Ocrl Ocstamp Odad1 Odad2 Odad3 Odad4 Odam Odaph Odc1 Odf2 Odf2l Odr4
Ofd1 Oga Ogdh Ogfod1 Ogfod2 Ogfr Ogfrl1 Ogg1 Ogt Oip5 Oit3 Ola1 Olah Olfm1 Olfml2a Olfml2b Olfml3 Olfr13 Olig3 Olr1 Oma1 Omg Onecut1 Onecut3 Oosp2
Opa1 Opa3 Opcml Ophn1 Oplah Opn1mw Opn1sw Opn3 Oprl1 Optc Or10a3b Or10a3n Or10a5 Or10aa1 Or10aa3 Or10ab5 Or10ag52 Or10ag53 Or10ag54 Or10ag56 Or10ag58 Or10ag59 Or10ag60 Or10ak9 Or10al5
Or10al6 Or10al7 Or10c1 Or10d1b Or10d3 Or10d4b Or10g1b Or10g3b Or10h28 Or10j3b Or10q12 Or10q3 Or10s1 Or10v5 Or10v9 Or10w1 Or11g2 Or11h23 Or11h7 Or11i1 Or11j4 Or12d13 Or12d14-ps1 Or12d16-ps1 Or12d17
Or12d2 Or12e13 Or12e8 Or12e9 Or12j3 Or12k5 Or13a1 Or13a19 Or13a20 Or13c25 Or13c3 Or13c7d Or13e8 Or13g1 Or13p3 Or14a256 Or14a260 Or14c39 Or14c41 Or14c45 Or14c46 Or14j4 Or14j6 Or1ab2 Or1d2
Or1e16 Or1e1f Or1e23 Or1e30 Or1e33 Or1f12 Or1f19 Or1j11 Or1j13 Or1j14 Or1j16 Or1j19 Or1j20 Or1j4 Or1l4b Or1n1 Or1n1b Or1o11 Or1o2 Or1o3 Or1o4 Or1q1 Or1r1 Or1s2 Or2a12
Or2a51 Or2a54 Or2a57 Or2aa1 Or2ag12 Or2ag17 Or2ag19 Or2ag1b Or2ag2b Or2aj6 Or2at4 Or2d3 Or2d36 Or2d3c Or2f1b Or2g1 Or2k2 Or2l13b Or2m12 Or2n1b Or2n1c Or2r3 Or2t1 Or2t45 Or2t47
Or2w25 Or2w4 Or2y11 Or2y14 Or2y1e Or2y1f Or4a15 Or4a2 Or4a27 Or4a39 Or4a47 Or4a70 Or4a71 Or4a73 Or4a74 Or4a77 Or4a78 Or4a79 Or4b12 Or4c1 Or4c103 Or4c104 Or4c107 Or4c108 Or4c109
Or4c10b Or4c111 Or4c114 Or4c115 Or4c116 Or4c11b Or4c120 Or4c121 Or4c122 Or4c124 Or4c127 Or4c29 Or4c31 Or4d1 Or4d10 Or4d10c Or4d11 Or4f15 Or4f53 Or4f56 Or4f57 Or4f60 Or4f7 Or4g17 Or4k1
Or4k38 Or4k41 Or4k42 Or4k47 Or4m1 Or4n4 Or4n4b Or4p19 Or4p22 Or4p23 Or4p7 Or4q3 Or51a10 Or51a39 Or51a42 Or51a5 Or51a7 Or51a8 Or51aa5 Or51b4 Or51b6 Or51b6b Or51e2 Or51f1d Or51h5
Or51i1 Or51k2 Or51l1 Or51p1 Or51q1 Or51q1c Or51r1 Or51t4 Or52a24 Or52a33 Or52a5b Or52ad1 Or52ae9 Or52b3 Or52b4i Or52d3 Or52e18 Or52e7 Or52e8 Or52h2 Or52i2 Or52j3 Or52k2 Or52l1 Or52m1
Or52p2 Or52r1 Or52r1c Or52s19 Or52s6 Or52z1 Or52z14 Or52z15 Or56a4 Or56a41 Or56b35 Or5a3 Or5ac15 Or5ac16 Or5ac21 Or5ac23 Or5ac25 Or5af2 Or5ak22 Or5ak24 Or5ak4 Or5al6 Or5an10 Or5an11 Or5an6
Or5an9 Or5aq1 Or5aq1b Or5as1 Or5b102 Or5b104 Or5b107 Or5b111 Or5b113 Or5b117 Or5b118 Or5b119 Or5b12 Or5b120 Or5b121 Or5b123 Or5b12b Or5b21 Or5b24 Or5b94 Or5b98 Or5b99 Or5d16 Or5d35 Or5d36
Or5d38 Or5d40 Or5d44 Or5d45 Or5d47 Or5g29 Or5h22 Or5h25 Or5k1 Or5k17 Or5k1b Or5k3 Or5k8 Or5m12 Or5m13 Or5m3 Or5m3b Or5m9b Or5p4 Or5p50 Or5p51 Or5p53 Or5p57 Or5p58 Or5p6
Or5p62 Or5p66 Or5p70 Or5p78 Or5p79 Or5t15 Or5t17 Or5t18 Or5v1 Or5v1b Or5w10 Or5w11 Or5w13 Or5w14 Or5w15 Or5w16 Or5w17 Or5w18 Or5w19 Or5w20 Or6a2 Or6b13 Or6c1 Or6c206 Or6c209
Or6c211 Or6c213 Or6c219 Or6c3 Or6c35 Or6c3b Or6c5 Or6c66 Or6c69 Or6c70 Or6c75 Or6c76b Or6e1 Or6f1 Or6k14 Or6k2 Or6k4 Or6n1 Or6n2 Or7a35 Or7a40 Or7a41 Or7c19 Or7c70 Or7d11
Or7d9 Or7e169 Or7e170 Or7e174 Or7e175 Or7e176 Or7e177 Or7e178 Or7g16 Or7g17 Or7g19 Or7g20 Or7g21 Or7g25 Or7g28 Or7g32 Or7g33 Or7g35 Or8b1b Or8b3 Or8b35 Or8b37 Or8b38 Or8b41 Or8b44
Or8b46 Or8b51 Or8b55 Or8c10 Or8c13 Or8c16 Or8c8 Or8d1 Or8d1b Or8d2 Or8g17 Or8g18 Or8g2 Or8g20 Or8g21 Or8g23 Or8g24 Or8g26 Or8g27 Or8g32 Or8g35 Or8g37 Or8g53 Or8g54 Or8h10
Or8h6 Or8h8 Or8i2 Or8j3c Or8k16 Or8k18 Or8k20 Or8k21 Or8k22 Or8k23 Or8k24 Or8k25 Or8k3 Or8k32 Or8k40 Or8s5 Or8s8 Or9a2 Or9a4 Or9a7 Or9g20 Or9g3 Or9g4 Or9g4b Or9g8
Or9i1 Or9i14 Or9i2 Or9k2 Or9k2b Or9m1 Or9m1b Or9q1 Or9s13 Or9s14 Orai1 Orai2 Orai3 Orc1 Orc2 Orc3 Orc4 Orc5 Orc6 Orm1 Ormdl1 Ormdl2 Ormdl3 Os9 Osbp
Osbpl10 Osbpl11 Osbpl1a Osbpl2 Osbpl3 Osbpl5 Osbpl6 Osbpl7 Osbpl8 Osbpl9 Oscar Oscp1 Oser1 Osgep Osgepl1 Osgin1 Osgin2 Osm Osmr Osr2 Ost4 Ostc Ostf1 Ostm1 Otc
Otoa Otogl Otop2 Otos Otp Otub1 Otub2 Otud1 Otud3 Otud4 Otud5 Otud6a Otud6b Otud7a Otud7b Otulin Otulinl Otx1 Ovca2 Ovgp1 Ovol2 Ovol3 Oxa1l Oxct1 Oxnad1
Oxr1 Oxsm Oxsr1 P2rx1 P2rx3 P2rx4 P2rx6 P2rx7 P2ry1 P2ry10 P2ry10b P2ry12 P2ry13 P2ry14 P2ry2 P2ry6 P3h1 P3h3 P4ha1 P4ha2 P4ha3 P4hb P4htm Pa2g4 Pabir1
Pabir2 Pabpc1 Pabpc1l Pabpc2 Pabpc4 Pabpc4l Pabpc6 Pabpn1 Pacc1 Pacrg Pacrgl Pacs1 Pacsin2 Pacsin3 Padi2 Paf1 Pafah1b1 Pafah1b2 Pafah1b3 Pafah2 Pag1 Pagr1a Pagr1b Paics Paip1
Paip2 Paip2b Pak1 Pak1ip1 Pak2 Pak4 Pak6 Pakap Palb2 Pald1 Palld Palm Palmd Pals1 Pals2 Pam Pam16 Pan2 Pan3 Pank1 Pank2 Pank3 Pank4 Panx1 Paox
Papln Papola Papolg Pappa2 Papss1 Paqr4 Paqr5 Paqr7 Paqr8 Pard3 Pard3b Pard6a Pard6b Parg Park7 Parl Parn Parp10 Parp11 Parp12 Parp14 Parp16 Parp2 Parp3 Parp4
Parp6 Parp8 Parp9 Parpbp Pars2 Parvb Parvg Pask Pate14 Pate2 Pate3 Patj Patl1 Patz1 Pawr Pax1 Pax5 Pax6 Paxbp1 Paxip1 Paxx Pbdc1 Pbk Pbld1 Pbld2
Pbrm1 Pbsn Pbx1 Pbx3 Pbx4 Pbxip1 Pcbd2 Pcbp1 Pcbp2 Pcbp3 Pcbp4 Pcca Pccb Pcdh1 Pcdh10 Pcdh15 Pcdh17 Pcdh7 Pcdh9 Pcdha11 Pcdha2 Pcdha7 Pcdha9 Pcdhac2 Pcdhb1
Pcdhb10 Pcdhb11 Pcdhb13 Pcdhb14 Pcdhb15 Pcdhb22 Pcdhb3 Pcdhb5 Pcdhga1 Pcdhga10 Pcdhga11 Pcdhga3 Pcdhga4 Pcdhga6 Pcdhga7 Pcdhgb5 Pcdhgb6 Pcdhgc3 Pcdhgc4 Pcdhgc5 Pced1a Pced1b Pcf11 Pcgf1 Pcgf2
Pcgf3 Pcgf5 Pcgf6 Pcid2 Pcif1 Pck2 Pclaf Pcm1 Pcmt1 Pcmtd1 Pcmtd2 Pcna Pcnp Pcnt Pcnx1 Pcnx2 Pcnx3 Pcnx4 Pcp4 Pcp4l1 Pcsk4 Pcsk6 Pcsk7 Pctp Pcx
Pcyox1 Pcyox1l Pcyt1a Pcyt1b Pcyt2 Pdap1 Pdcd1 Pdcd10 Pdcd11 Pdcd1lg2 Pdcd2 Pdcd2l Pdcd4 Pdcd5 Pdcd6 Pdcd6ip Pdcd7 Pdcl Pdcl3 Pde10a Pde11a Pde12 Pde1a Pde1b Pde1c
Pde3b Pde4a Pde4b Pde4d Pde4dip Pde5a Pde6a Pde6d Pde6g Pde7a Pde7b Pde8a Pde8b Pde9a Pdf Pdgfa Pdgfb Pdgfc Pdgfra Pdgfrl Pdha1 Pdhb Pdia2 Pdia3 Pdia4
Pdia5 Pdia6 Pdik1l Pdk1 Pdk2 Pdlim1 Pdlim2 Pdlim3 Pdlim4 Pdlim5 Pdlim7 Pdp1 Pdp2 Pdpk1 Pdpn Pdpr Pdrg1 Pds5a Pds5b Pdss1 Pdss2 Pdx1 Pdxdc1 Pdxk Pdxp
Pdyn Pdzd11 Pdzd2 Pdzd7 Pdzd8 Pdzd9 Pdzk1ip1 Pea15a Peak1 Pear1 Pebp1 Pecam1 Pecr Peds1 Peg10 Peli1 Peli3 Pelo Pemt Penk Pepd Pepf Per1 Per2 Per3
Perp Pes1 Pet100 Pet117 Pex1 Pex10 Pex11a Pex11b Pex11g Pex12 Pex13 Pex14 Pex16 Pex19 Pex26 Pex3 Pex5 Pex5l Pex6 Pex7 Pf4 Pfas Pfdn1 Pfdn2 Pfdn4
Pfdn5 Pfdn6 Pfkfb1 Pfkfb2 Pfkfb3 Pfkfb4 Pfkl Pfkm Pfkp Pfn1 Pfn2 Pfn4 Pfpl Pgam1 Pgam5 Pgap1 Pgap2 Pgap3 Pgap4 Pgap6 Pgbd1 Pgbd5 Pgc Pgd Pgghg
Pggt1b Pgk1 Pgk2 Pgls Pglyrp1 Pglyrp2 Pgm1 Pgm2 Pgm2l1 Pgm3 Pgp Pgpep1 Pgpep1l Pgr Pgr15l Pgrmc1 Pgrmc2 Pgs1 Phactr1 Phactr2 Phactr3 Phactr4 Phax Phb1 Phb2
Phc3 Pheta1 Pheta2 Phf10 Phf11 Phf11a Phf11b Phf11c Phf12 Phf13 Phf14 Phf19 Phf20 Phf20l1 Phf21a Phf21b Phf23 Phf24 Phf3 Phf5a Phf6 Phf7 Phf8 Phgdh Phgr1
Phip Phka1 Phka2 Phkb Phkg1 Phkg2 Phlda1 Phlda3 Phldb1 Phldb2 Phldb3 Phlpp1 Phlpp2 Phospho1 Phospho2 Phpt1 Phrf1 Phtf2 Phxr2 Phyh Phyhd1 Phyhip Phyhipl Phykpl Pi16
Pi4k2a Pi4k2b Pi4ka Pi4kb Pianp Pias1 Pias2 Pias3 Pias4 Picalm Pick1 Pid1 Pidd1 Pierce2 Piezo1 Piezo2 Pif1 Piga Pigb Pigc Pigf Pigg Pigh Pigk Pigl
Pigm Pign Pigo Pigp Pigq Pigr Pigs Pigt Pigu Pigv Pigw Pigx Pigyl Pigz Pih1d1 Pih1d2 Pik3ap1 Pik3c2a Pik3c2g Pik3c3 Pik3ca Pik3cb Pik3cd Pik3cg Pik3ip1
Pik3r1 Pik3r2 Pik3r3 Pik3r4 Pik3r5 Pik3r6 Pikfyve Pilra Pilrb1 Pilrb2 Pim2 Pim3 Pimreg Pin1 Pin4 Pink1 Pinlyp Pinx1 Pip Pip4k2a Pip4k2b Pip4k2c Pip4p1 Pip4p2 Pip5k1a
Pip5k1b Pip5k1c Pip5kl1 Pir Pisd Pithd1 Pitpna Pitpnb Pitpnc1 Pitpnm1 Pitpnm2 Pitpnm3 Pitrm1 Pitx1 Pitx2 Pitx3 Piwil2 Piwil4 Pja1 Pja2 Pjvk Pkd1 Pkd1l3 Pkd2l1 Pkd2l2
Pkdcc Pkhd1 Pkhd1l1 Pkia Pkib Pkig Pklr Pkm Pkmyt1 Pkn1 Pkn2 Pkn3 Pknox1 Pknox2 Pkp3 Pkp4 Pla1a Pla2g12a Pla2g12b Pla2g15 Pla2g1b Pla2g2e Pla2g3 Pla2g4a Pla2g4b
Pla2g4e Pla2g4f Pla2g5 Pla2g6 Pla2r1 Plaa Plaat1 Plaat3 Plag1 Plagl1 Plagl2 Plat Platr25 Plau Plaur Plbd2 Plcb1 Plcb2 Plcb4 Plcd1 Plcd3 Plce1 Plcg2 Plch1 Plch2
Plcl1 Plcl2 Plcxd2 Pld1 Pld2 Pld3 Pld4 Pld5 Plec Plek Plek2 Plekha1 Plekha2 Plekha3 Plekha4 Plekha5 Plekha6 Plekha7 Plekha8 Plekhb1 Plekhb2 Plekhd1 Plekhf1 Plekhf2 Plekhg1
Plekhg2 Plekhg5 Plekhh1 Plekhh2 Plekhh3 Plekhj1 Plekhm1 Plekhm2 Plekhm3 Plekho1 Plekho2 Plekhs1 Plet1 Plgrkt Plin2 Plin3 Plk1 Plk2 Plk3 Plk4 Plod1 Plod2 Plod3 Plp2 Plpp1
Plpp2 Plpp3 Plpp5 Plpp6 Plppr2 Plppr3 Plrg1 Pls3 Plscr1 Plscr1l1 Plscr2 Plscr3 Plscr4 Plscr5 Pltp Plxdc1 Plxdc2 Plxna1 Plxna2 Plxna3 Plxnb2 Plxnb3 Plxnc1 Plxnd1 Pm20d1
Pmaip1 Pmel Pmepa1 Pmf1 Pml Pmm1 Pmm2 Pmp2 Pmp22 Pmpca Pmpcb Pms1 Pms2 Pmvk Pnisr Pnkd Pnkp Pnliprp1 Pnma1 Pnn Pno1 Pnp Pnp2 Pnpla2 Pnpla6
Pnpla7 Pnpla8 Pnpo Pnpt1 Pnrc1 Pnrc2 Poc1a Poc1b Poc5 Podn Podnl1 Podxl Podxl2 Pof1b Pofut1 Pofut2 Pofut4 Pogk Poglut1 Poglut2 Pogz Pola1 Pola2 Polb Pold1
Pold2 Pold3 Pold4 Poldip2 Poldip3 Pole Pole2 Pole3 Pole4 Polg Polg2 Polh Poli Polk Poll Polm Poln Polq Polr1a Polr1b Polr1c Polr1d Polr1e Polr1f Polr1g
Polr1h Polr1has Polr2a Polr2b Polr2c Polr2d Polr2e Polr2f Polr2g Polr2h Polr2i Polr2j Polr2k Polr2l Polr2m Polr3a Polr3b Polr3c Polr3d Polr3e Polr3f Polr3g Polr3gl Polr3h Polr3k
Polrmt Pom121 Pom121l2 Pomc Pomgnt1 Pomk Pomp Pomt1 Pomt2 Pon2 Pon3 Pop1 Pop4 Pop5 Pop7 Popdc2 Popdc3 Por Porcn Postn Pot1a Pot1b Potefam1 Pou1f1 Pou2af1
Pou2af3 Pou2f1 Pou2f2 Pou6f2 Ppa1 Ppa2 Ppan Ppara Ppargc1b Ppat Ppbp Ppcdc Ppcs Ppdpf Ppef2 Ppfia1 Ppfia3 Ppfia4 Ppfibp1 Ppfibp2 Pphln1 Ppia Ppib Ppid Ppie
Ppif Ppig Ppih Ppil1 Ppil2 Ppil3 Ppil4 Ppil6 Ppip5k1 Ppip5k2 Ppm1a Ppm1b Ppm1d Ppm1e Ppm1f Ppm1g Ppm1h Ppm1j Ppm1k Ppm1l Ppm1m Ppm1n Ppme1 Ppox Ppp1ca
Ppp1cb Ppp1cc Ppp1r10 Ppp1r11 Ppp1r12a Ppp1r12b Ppp1r12c Ppp1r13b Ppp1r13l Ppp1r14b Ppp1r15a Ppp1r15b Ppp1r16a Ppp1r16b Ppp1r17 Ppp1r18 Ppp1r1b Ppp1r1c Ppp1r2 Ppp1r21 Ppp1r35 Ppp1r36dn Ppp1r37 Ppp1r3b Ppp1r3c
Ppp1r3d Ppp1r3e Ppp1r3f Ppp1r42 Ppp1r7 Ppp1r8 Ppp1r9a Ppp1r9b Ppp2ca Ppp2cb Ppp2r1a Ppp2r1b Ppp2r2a Ppp2r2b Ppp2r2d Ppp2r3a Ppp2r3c Ppp2r3d Ppp2r5a Ppp2r5b Ppp2r5c Ppp2r5d Ppp2r5e Ppp3ca Ppp3cb
Ppp3cc Ppp3r1 Ppp4c Ppp4r1 Ppp4r2 Ppp4r3a Ppp4r3b Ppp4r4 Ppp5c Ppp6c Ppp6r1 Ppp6r3 Pprc1 Ppt1 Ppt2 Pptc7 Ppwd1 Pqbp1 Pradc1 Praf2 Prag1 Pram1 Prame62 Pramel12 Pramel16
Pramel17 Pramel22 Pramel24 Pramel6 Prc1 Prcc Prcp Prdm1 Prdm10 Prdm11 Prdm15 Prdm16 Prdm2 Prdm4 Prdm8 Prdm9 Prdx1 Prdx2 Prdx3 Prdx5 Prdx6 Preb Prelid1 Prelid2 Prelid3a
Prelid3b Prep Prepl Prex1 Prex2 Prf1 Prg2 Prg4 Prh1 Prickle1 Prickle2 Prickle3 Prickle4 Prim1 Prim2 Prima1 Primpol Prkaa1 Prkab1 Prkab2 Prkaca Prkacb Prkag1 Prkag2 Prkag3
Prkar1a Prkar1b Prkar2a Prkar2b Prkca Prkcb Prkcd Prkce Prkch Prkci Prkcq Prkcsh Prkcz Prkd2 Prkd3 Prkdc Prkg1 Prkg2 Prkn Prkra Prkrip1 Prkx Prl2a1 Prl3a1 Prl3c1
Prl3d1 Prl4a1 Prl5a1 Prl7a2 Prl8a1 Prl8a9 Prlr Prm3 Prmt2 Prmt3 Prmt5 Prmt6 Prmt7 Prmt9 Prn Prnd Prnp Prob1 Proc Procr Prodh Prodh2 Prokr1 Prol1 Prom1
Prop1 Prorp Prorsd1 Pros1 Proser1 Proser3 Prox2 Proz Prpf18 Prpf19 Prpf3 Prpf31 Prpf38a Prpf38b Prpf39 Prpf4 Prpf40a Prpf40b Prpf4b Prpf6 Prpf8 Prps1 Prps1l3 Prpsap1 Prpsap2
Prr11 Prr12 Prr13 Prr14 Prr14l Prr18 Prr23a3 Prr29 Prr32 Prr33 Prr36 Prr5 Prr5l Prr7 Prrc1 Prrc2a Prrc2b Prrc2c Prrg1 Prrg2 Prrg4 Prrt1 Prrt1b Prrt2 Prrt3
Prrx1 Prss16 Prss1l Prss27 Prss28 Prss29 Prss3 Prss32 Prss33 Prss36 Prss37 Prss3b Prss3l Prss40 Prss41 Prss43 Prss46 Prss50 Prss51 Prss52 Prss54 Prss57 Prss59 Prtg Prtn3
Prune1 Prx Prxl2a Prxl2b Prxl2c Psap Psapl1 Psat1 Psd Psd3 Psd4 Psen1 Psen2 Psenen Psg19 Psip1 Pskh1 Psma1 Psma2 Psma3 Psma4 Psma5 Psma6 Psma7 Psma8
Psmb1 Psmb10 Psmb2 Psmb3 Psmb4 Psmb5 Psmb6 Psmb7 Psmb8 Psmb9 Psmc1 Psmc2 Psmc3 Psmc3ip Psmc4 Psmc5 Psmc6 Psmd1 Psmd10 Psmd11 Psmd12 Psmd13 Psmd14 Psmd2 Psmd3
Psmd4 Psmd5 Psmd6 Psmd7 Psmd8 Psmd9 Psme1 Psme2 Psme3 Psme3ip1 Psme4 Psmf1 Psmg1 Psmg2 Psmg3 Psmg4 Pspc1 Psph Psrc1 Pstk Pstpip1 Pstpip2 Ptafr Ptbp1 Ptbp2
Ptbp3 Ptcd1 Ptcd2 Ptcd3 Ptch1 Ptchd1as Ptchd3 Ptchd4 Ptdss1 Ptdss2 Pten Pter Ptgdr2 Ptgds Ptger1 Ptger2 Ptger3 Ptger4 Ptges Ptges2 Ptges3 Ptges3l Ptgfr Ptgfrn Ptgr2
Ptgr3 Ptgs1 Ptgs2 Ptk2 Ptk2b Ptma Ptms Ptov1 Ptp4a1 Ptp4a2 Ptp4a3 Ptpa Ptpdc1 Ptpn1 Ptpn11 Ptpn12 Ptpn13 Ptpn18 Ptpn2 Ptpn21 Ptpn22 Ptpn23 Ptpn3 Ptpn4 Ptpn5
Ptpn6 Ptpn7 Ptpn9 Ptpra Ptprc Ptprd Ptprj Ptpro Ptprr Ptprs Ptpru Ptprz1 Ptrh1 Ptrh2 Ptrhd1 Pts Pttg1 Pttg1ip Ptx3 Ptx4 Pudp Puf60 Pum1 Pum2 Pum3
Pura Purb Purg Pus1 Pus10 Pus3 Pus7 Pus7l Pusl1 Pvr Pwp1 Pwp2 Pwwp2a Pwwp2b Pwwp3a Pxdc1 Pxk Pxmp2 Pxmp4 Pxn Pxylp1 Pycard Pycr1 Pycr2 Pycr3
Pygb Pygl Pygm Pygo2 Pym1 Pyroxd1 Pyroxd2 Pyurf Pzp2 Qars1 Qdpr Qki Qng1 Qpctl Qprt Qrfpr Qrich1 Qrsl1 Qser1 Qsox1 Qsox2 Qtgal Qtman Qtrt1 Qtrt2
R3hcc1 R3hcc1l R3hdm1 R3hdm2 R3hdm4 Rab10 Rab11a Rab11b Rab11fip1 Rab11fip2 Rab11fip3 Rab11fip5 Rab12 Rab13 Rab14 Rab15 Rab17 Rab18 Rab1a Rab1b Rab20 Rab21 Rab22a Rab23 Rab24
Rab27a Rab27b Rab28 Rab29 Rab2a Rab2b Rab30 Rab31 Rab32 Rab33b Rab34 Rab35 Rab36 Rab37 Rab39a Rab3a Rab3c Rab3gap1 Rab3gap2 Rab3il1 Rab3ip Rab40b Rab40c Rab42 Rab43
Rab4a Rab4b Rab5a Rab5b Rab5c Rab5if Rab6a Rab6b Rab7 Rab7b Rab8a Rab8b Rabac1 Rabep1 Rabep2 Rabepk Rabgap1 Rabgap1l Rabgef1 Rabggta Rabggtb Rabif Rabl2 Rabl3 Rabl6
Rac1 Rac2 Rac3 Racgap1 Rack1 Rad1 Rad17 Rad18 Rad21 Rad23a Rad23b Rad50 Rad51 Rad51ap1 Rad51b Rad51c Rad51d Rad52 Rad54b Rad54l Rad54l2 Rad9a Rad9b Radx Rae1
Raet1d Raet1e Raf1 Rag2 Rai1 Rai14 Rala Ralb Ralbp1 Ralgapa1 Ralgapa2 Ralgapb Ralgds Ralgps1 Ralgps2 Raly Ramac Ramacl Ramp1 Ran Ranbp1 Ranbp10 Ranbp2 Ranbp3 Ranbp3l
Ranbp6 Ranbp9 Rangap1 Rangrf Rap1a Rap1b Rap1gap Rap1gap2 Rap1gds1 Rap2a Rap2b Rap2c Rapgef1 Rapgef2 Rapgef3 Rapgef4 Rapgef5 Rapgef6 Rapgefl1 Raph1 Rapsn Rara Rarg Rars1 Rars2
Rasa1 Rasa2 Rasa3 Rasa4 Rasal1 Rasal2 Rasal3 Rasd1 Rasgef1a Rasgef1b Rasgrf2 Rasgrp1 Rasgrp2 Rasgrp3 Rasgrp4 Rasl10b Rasl11a Rasl11b Rasl2-9 Rassf1 Rassf2 Rassf3 Rassf4 Rassf5 Rassf6
Rassf7 Rassf8 Raver1 Rax Rb1 Rb1cc1 Rbak Rbbp4 Rbbp5 Rbbp6 Rbbp7 Rbbp8 Rbbp9 Rbck1 Rbfa Rbfox3 Rbis Rbks Rbl1 Rbl2 Rbm10 Rbm11 Rbm12 Rbm12b2 Rbm14
Rbm15 Rbm15b Rbm17 Rbm18 Rbm19 Rbm20 Rbm22 Rbm24 Rbm25 Rbm26 Rbm27 Rbm28 Rbm3 Rbm33 Rbm34 Rbm38 Rbm39 Rbm4 Rbm41 Rbm42 Rbm43 Rbm45 Rbm47 Rbm48 Rbm4b
Rbm5 Rbm6 Rbm7 Rbm8a Rbms1 Rbms2 Rbms3 Rbmx Rbmx2 Rbmxl1 Rbp4 Rbpj Rbpjl Rbpms Rbpms2 Rbsn Rbx1 Rc3h1 Rc3h2 Rcan1 Rcan3 Rcbtb1 Rcbtb2 Rcc1 Rcc1l
Rcc2 Rccd1 Rce1 Rchy1 Rcl1 Rcn1 Rcn2 Rcor1 Rcor3 Rcsd1 Rcvrn Rd3 Rd3l Rdh10 Rdh11 Rdh12 Rdh13 Rdh14 Rdh5 Rdm1 Rdx Rec114 Reck Recql Recql4
Recql5 Reep3 Reep4 Reep5 Reep6 Reg2 Reg3a Reg3g Rela Relb Relch Rell1 Rell2 Reln Relt Renbp Rep15 Repin1 Reps1 Rer1 Rere Rergl Resf1 Rest Retnla
Retnlg Retreg1 Retreg2 Retreg3 Retsat Rev1 Rev3l Rex1bd Rexo1 Rexo2 Rexo4 Rexo5 Rfc1 Rfc2 Rfc3 Rfc4 Rfc5 Rfesd Rffl Rfk Rfng Rfpl4 Rft1 Rftn1 Rftn2
Rfwd3 Rfx1 Rfx2 Rfx3 Rfx4 Rfx5 Rfx7 Rfx8 Rfxank Rfxap Rgcc Rgl1 Rgl2 Rgl3 Rgmb Rgp1 Rgs1 Rgs10 Rgs12 Rgs14 Rgs16 Rgs18 Rgs19 Rgs2 Rgs20
Rgs21 Rgs3 Rgs6 Rgs7 Rgs7bp Rgs8 Rgs9 Rgs9bp Rgsl1 Rhbdd1 Rhbdd2 Rhbdd3 Rhbdf1 Rhbdf2 Rhbdl2 Rhbg Rhd Rheb Rhebl1 Rhno1 Rho Rhoa Rhob Rhobtb1 Rhobtb2
Rhobtb3 Rhoc Rhof Rhog Rhoh Rhoj Rhoq Rhot1 Rhot2 Rhou Rhov Rhpn2 Ribc1 Ribc2 Ric1 Ric3 Ric8a Ric8b Rictor Rida Rif1 Rigi Riiad1 Rilp Rilpl1
Rilpl2 Rin1 Rin2 Rin3 Rinl Rint1 Riok2 Riok3 Riox1 Riox2 Ripk1 Ripk2 Ripk3 Ripor1 Ripor2 Ripor3 Ripply1 Ripply2 Rit1 Rit2 Rita1 Rlbp1 Rlf Rlim Rln3
Rmc1 Rmdn1 Rmdn3 Rmi1 Rmi2 Rmnd1 Rmnd5a Rmnd5b Rmp64 Rnase2a Rnase2b Rnase4 Rnase6 Rnase9 Rnaseh1 Rnaseh2a Rnaseh2b Rnaseh2c Rnasek Rnasel Rnd1 Rnd2 Rnd3 Rnf10 Rnf103
Rnf11 Rnf111 Rnf113a1 Rnf113a2 Rnf114 Rnf115 Rnf121 Rnf122 Rnf123 Rnf126 Rnf128 Rnf13 Rnf130 Rnf135 Rnf138 Rnf139 Rnf14 Rnf141 Rnf144a Rnf144b Rnf145 Rnf146 Rnf148 Rnf149 Rnf150
Rnf157 Rnf166 Rnf167 Rnf168 Rnf169 Rnf170 Rnf181 Rnf182 Rnf185 Rnf187 Rnf19a Rnf19b Rnf2 Rnf20 Rnf207 Rnf213 Rnf214 Rnf215 Rnf216 Rnf220 Rnf227 Rnf24 Rnf25 Rnf26 Rnf31
Rnf32 Rnf34 Rnf38 Rnf4 Rnf40 Rnf41 Rnf43 Rnf44 Rnf5 Rnf6 Rnf7 Rnf7l Rnf8 Rnft1 Rnft2 Rngtt Rnh1 Rnls Rnmt Rnpc3 Rnpep Rnpepl1 Rnps1 Ro60 Robo2
Robo3 Rock1 Rock2 Rogdi Rom1 Romo1 Ropn1l Rora Rp2 Rp9 Rpa1 Rpa3 Rpain Rpap1 Rpap2 Rpap3 Rpe Rpf1 Rpf2 Rpgr Rpgrip1 Rpgrip1l Rpia Rpl10 Rpl10a
Rpl11 Rpl12 Rpl13 Rpl13a Rpl14 Rpl15 Rpl17 Rpl18 Rpl18a Rpl19 Rpl21 Rpl22 Rpl22l1 Rpl23 Rpl23a Rpl24 Rpl26 Rpl27 Rpl27a Rpl28 Rpl29 Rpl3 Rpl30 Rpl31 Rpl32
Rpl34 Rpl35 Rpl35a Rpl36 Rpl36a Rpl37 Rpl37a Rpl38 Rpl39 Rpl4 Rpl41 Rpl5 Rpl6 Rpl7 Rpl7a Rpl7l1 Rpl8 Rpl9 Rpl9-ps1 Rplp0 Rplp1 Rplp2 Rpn1 Rpn2 Rpp14
Rpp25 Rpp25l Rpp30 Rpp38 Rpp40 Rprd1a Rprd1b Rprd2 Rps10 Rps11 Rps12 Rps13 Rps14 Rps15 Rps15a Rps16 Rps17 Rps18 Rps18-ps6 Rps19 Rps19bp1 Rps2 Rps20 Rps21 Rps23
Rps24 Rps25 Rps26 Rps27 Rps27a Rps27l Rps28 Rps29 Rps3 Rps3a1 Rps4x Rps5 Rps6 Rps6ka1 Rps6ka2 Rps6ka3 Rps6ka4 Rps6ka5 Rps6kb1 Rps6kb2 Rps6kc1 Rps6kl1 Rps7 Rps8 Rps9
Rpsa Rptor Rpusd1 Rpusd2 Rpusd3 Rpusd4 Rrad Rraga Rragb Rragc Rragd Rras Rras2 Rrbp1 Rreb1 Rrm1 Rrm2 Rrm2b Rrn3 Rrp1 Rrp12 Rrp15 Rrp1b Rrp36 Rrp7a
Rrp8 Rrp9 Rrs1 Rs1 Rsad1 Rsad2 Rsbn1 Rsbn1l Rsf1 Rskr Rsl1 Rsl1d1 Rsl24d1 Rsph1 Rsph3a Rsph3b Rsph9 Rspo2 Rspry1 Rsrc1 Rsrc2 Rsrp1 Rsu1 Rtbdn Rtca
Rtcb Rtel1 Rtf1 Rtf2 Rtkn Rtkn2 Rtl4 Rtl5 Rtl6 Rtl8b Rtl8c Rtn2 Rtn3 Rtn4 Rtn4ip1 Rtn4rl1 Rtp2 Rtp4 Rtraf Rttn Rubcn Rubcnl Rufy1 Rufy2 Rufy3
Rufy4 Rundc1 Rundc3a Runx2 Rusc1 Rusc2 Rusf1 Ruvbl1 Ruvbl2 Rwdd1 Rwdd2a Rwdd2b Rwdd3 Rwdd4a Rxra Rxrb Rxrg Rxylt1 Ryr3 S100a1 S100a10 S100a11 S100a13 S100a16 S100a2
S100a3 S100a4 S100a5 S100a6 S100a7l2 S100a8 S100a9 S100b S100pbp S100z S1pr1 S1pr2 S1pr5 Saal1 Sac3d1 Sack1a Sack1d Sack1f Sack1g Sacm1l Sacs Sae1 Safb Safb2 Sag
Sall4 Samd1 Samd10 Samd11 Samd13 Samd14 Samd15 Samd4 Samd5 Samd8 Samd9l Samhd1 Samm50 Samsn1 Samt2 Samt3 Samtor Sanbr Sap30 Sap30bp Sap30l Sapcd2 Sar1a Sar1b Saraf
Sardh Sarm1 Sarnp Sars1 Sars2 Sart1 Sart3 Sash1 Sash3 Sass6 Sat1 Sat2 Satb1 Satb2 Sav1 Saxo2 Saxo6 Saysd1 Sbds Sbf1 Sbf2 Sbk1 Sbk2 Sbno1 Sbno2
Sc5d Scaf1 Scaf11 Scaf4 Scaf8 Scai Scamp1 Scamp2 Scamp3 Scamp4 Scamp5 Scand1 Scap Scarb1 Scarb2 Scarf1 Scarf2 Sccpdh Scd1 Scd2 Scd4 Scel Scfd1 Scfd2 Scg2
Scg3 Scg5 Scgb1a1 Scgb1b2 Scgb1b24 Scgb3a1 Scgn Schip1 Scimp Scin Sclt1 Scly Scmh1 Scml4 Scn11a Scn1a Scn1b Scn2a Scn2b Scn3a Scn3b Scn4a Scn8a Scn9a Scnm1
Scnn1a Scnn1g Sco1 Sco2 Scoc Scp2 Scpep1 Scrib Scrn2 Scrn3 Scrt2 Scyl1 Scyl2 Scyl3 Sdad1 Sdc3 Sdc4 Sdcbp Sdcbp2 Sdccag8 Sde2 Sdf2 Sdf2l1 Sdf4 Sdha
Sdhaf2 Sdhaf3 Sdhaf4 Sdhb Sdhc Sdhd Sdk1 Sdk2 Sdr16c6 Sdr39u1 Sdr42e1 Sds Sebox Sec11a Sec11c Sec13 Sec14l1 Sec14l2 Sec16a Sec16b Sec22a Sec22b Sec22c Sec23a Sec23b
Sec23ip Sec24a Sec24b Sec24c Sec24d Sec31a Sec61a1 Sec61a2 Sec61b Sec61g Sec62 Sec63 Secisbp2 Secisbp2l Sectm1a Sectm1b Seh1l Sel1l Sel1l3 Selenbp1 Selenof Selenoh Selenoi Selenok Selenom
Selenon Selenoo Selenop Selenos Selenot Selenow Sell Selp Selplg Sem1 Sema3a Sema3b Sema3d Sema3f Sema4a Sema4b Sema4c Sema4d Sema4f Sema5b Sema6a Sema6b Sema6c Sema6d Semp2l2b
Senp1 Senp2 Senp3 Senp5 Senp6 Senp7 Senp8 Sephs1 Sephs2 Sepsecs Septin1 Septin10 Septin11 Septin12 Septin14 Septin2 Septin3 Septin4 Septin6 Septin7 Septin8 Septin9 Serac1 Serbp1 Serf1

Transcription factor: Stat6 (signal transducer and activator of transcription 6)
